GO term: translation elongation factor activity
Species: Xenopus tropicalis
Database: Gene Ontology annotations
Description: Functions in chain elongation during polypeptide synthesis at the ribosome.
Identifier: GO:0003746
Parent terms: is a translation factor activity
Aspect: molecular function
Evidence codes: IBA biological aspect of ancestor; IEA electronic annotation

Genes annotated directly (3):
- eef1d (eukaryotic translation elongation factor 1 delta (guanine nucleotide exchange protein)): enables, IEA
- eef1g (eukaryotic translation elongation factor 1 gamma): enables, IEA
- eef1b2 (eukaryotic translation elongation factor 1 beta 2): enables, IEA

Genes annotated directly: enables, IEA; IBA (8):
eef1a1 eef1a2 eif5a2 gfm1 tufm tsfm 42sp50 eef1a1o

Genes annotated directly: enables, IBA (4):
eef2, eef2.2, eefsec, gtpbp1
